Organism: Saccharomyces cerevisiae S288C
Source: Gene Ontology annotations
Aspect: biological process
Evidence codes: IBA biological aspect of ancestor; IMP mutant phenotype

Genes annotated directly (2):
- MDM12 (ERMES complex subunit MDM12): involved in, IMP (has input phosphatidyl-L-serine) PMID:27469264
- MMM1 (ERMES complex subunit MMM1): involved in, IMP (has input phosphatidyl-L-serine) PMID:27469264; IBA

Further genes annotated to more specific terms (7):
- CDC50
- DNF1 (aminophospholipid-translocating P4-type ATPase DNF1)
- DNF2 (aminophospholipid-translocating P4-type ATPase DNF2)
- DNF3 (aminophospholipid-translocating P4-type ATPase DNF3)
- DRS2 (aminophospholipid-translocating P4-type ATPase DRS2)
- LEM3 (Lem3p)
- NEO1 (aminophospholipid-translocating P4-type ATPase NEO1)

GO term: aminophospholipid transport
The directed movement of aminophospholipids into, out of or within a cell, or between cells, by means of some agent such as a transporter or pore. Aminophospholipids contain phosphoric acid as a mono- or diester and an amino (NH2) group.
Identifier: GO:0015917
Parent terms: is a phospholipid transport; is a nitrogen compound transport
Child terms with annotated genes: aminophospholipid translocation (7)
